respiratory syncytial virus infectious disease
Xenopus laevis, Alliance of Genome Resources disease annotations

A viral infectious disease that results in infection located in upper respiratory tract or located in lower respiratory tract, has material basis in Human respiratory syncytial virus (Orthopneumovirus hominis), which is transmitted by droplet spread of nasal secretions from an infected person while coughing or sneezing, or transmitted by contaminated fomites. The infection has symptom runny nose, has symptom fever, has symptom cough, has symptom wheezing, and has symptom respiratory distress.

Identifier: DOID:1273
Synonyms: respiratory syncytial virus; respiratory syncytial virus infection; RSV; RSV infection; RSV infectious disease
Parent terms: is a Pneumovirus Infections; is a Respiratory Tract Infections; is a viral infectious disease
Evidence codes: IEA electronic annotation

Associated genes (29):
- ace2.L (angiotensin converting enzyme 2 L homeolog): implicated via orthology, IEA based on ACE2 (Hsa)
- ace2.S (angiotensin converting enzyme 2 S homeolog): implicated via orthology, IEA based on ACE2 (Hsa)
- cd28.L (CD28 molecule L homeolog): marker via orthology, IEA based on CD28 (Hsa)
- cd28.S (CD28 molecule S homeolog): marker via orthology, IEA based on CD28 (Hsa)
- cxcl8a.L (C-X-C motif chemokine ligand 8a gene 1 L homeolog): marker via orthology, IEA based on CXCL8 (Hsa)
- cxcl8a.S (C-X-C motif chemokine ligand 8a gene 1 S homeolog): marker via orthology, IEA based on CXCL8 (Hsa)
- gc.S (group-specific component (vitamin D binding protein) S homeolog): implicated via orthology, IEA based on GC (Hsa)
- ifng.L (interferon gamma L homeolog): marker via orthology, IEA based on IFNG (Hsa)
- ifng.S (interferon gamma S homeolog): marker via orthology, IEA based on IFNG (Hsa)
- il10.L (interleukin 10 L homeolog): marker via orthology, IEA based on IL10 (Hsa)
- il10.S (interleukin 10 S homeolog): marker via orthology, IEA based on IL10 (Hsa)
- il18.L (interleukin 18 gene 1 L homeolog): implicated via orthology, IEA based on IL18 (Hsa)
- il18.S (interleukin 18 gene 1 S homeolog): implicated via orthology, IEA based on IL18 (Hsa)
- il5ra.L (interleukin 5 receptor subunit alpha L homeolog): marker via orthology, IEA based on IL5RA (Hsa)
- il5ra.S (interleukin 5 receptor subunit alpha S homeolog): marker via orthology, IEA based on IL5RA (Hsa)
- il6.L (interleukin 6 L homeolog): marker via orthology, IEA based on IL6 (Hsa)
- il6.S (interleukin 6 S homeolog): marker via orthology, IEA based on IL6 (Hsa)
- mx1.L (MX dynamin-like GTPase 1 L homeolog): implicated via orthology, IEA based on MX1 (Hsa)
- pdcd1.L (programmed cell death 1 L homeolog): marker via orthology, IEA based on PDCD1 (Hsa)
- pdcd1.S (programmed cell death 1 S homeolog): marker via orthology, IEA based on PDCD1 (Hsa)
- rsad2.L (radical S-adenosyl methionine domain containing 2 L homeolog): implicated via orthology, IEA based on RSAD2 (Hsa)
- rsad2.S (radical S-adenosyl methionine domain containing 2 S homeolog): implicated via orthology, IEA based on RSAD2 (Hsa)
- sftpa1.L (surfactant protein A1 L homeolog): implicated via orthology, IEA based on SFTPA1 (Hsa) | marker via orthology, IEA based on SFTPA1 (Hsa)
- sftpb.L (surfactant, pulmonary-associated protein B L homeolog): implicated via orthology, IEA based on SFTPB (Hsa) | marker via orthology, IEA based on SFTPB (Hsa)
- sftpb.S (surfactant, pulmonary-associated protein B S homeolog): marker via orthology, IEA based on SFTPB (Hsa) | implicated via orthology, IEA based on SFTPB (Hsa)
- sftpc.L (surfactant, pulmonary-associated protein C L homeolog): implicated via orthology, IEA based on SFTPC (Hsa)
- sftpc.S (surfactant, pulmonary-associated protein C S homeolog): implicated via orthology, IEA based on SFTPC (Hsa)
- tlr7.L (toll like receptor 7 L homeolog): marker via orthology, IEA based on TLR7 (Hsa)
- tlr8.L (toll like receptor 8 L homeolog): implicated via orthology, IEA based on TLR8 (Hsa) | marker via orthology, IEA based on TLR8 (Hsa)
